DSTYK human kinase ARCHS4 coexpression
Homo sapiens, Enrichr library ARCHS4 Kinases Coexp

Set type: genes whose expression correlates most with the named gene across public RNA-seq samples
Resource: http://amp.pharm.mssm.edu/archs4

Genes (299):
ABC7-42404400C24.1 ABCA9 ABCB5 ABCB9 ABHD18 ABL2 AC002429.5 AC005176.2 AC005189.6 AC092933.4 AC110926.4 AC111200.2 AC156455.2 ADAMTSL3 ADGRL3 AGO3 AKAP9 AL353898.1 AMD1P3 ANKS1B AP002381.2 AP006285.1 AP006285.2 AP4S1 APC
ARB2A ARHGEF4 ARL17B ARL9 ARMC9 ASB3 ASLP1 ATRX BAZ2B BICD1 BNIP3P28 BPHL BRD3OS C10orf90 C1orf167 C2orf92 C4orf36 C5AR2 CA5A CACNB4 CACNG8 CACUL1 CAPRIN2 CCDC122 CCDC157
CCDC179 CCDC191 CCNB3P1 CCND2 CDH18 CDH2 CDKAL1 CDKL5 CDS2 CEP135 CEP41 CFAP92 CHL1 CHRNB4 CLCN2 CMB9-22P13.1 CNEP1R1 CNKSR2 CNOT6 CORO2B COX18 CPLANE1 CROCCP3 CTC-539A10.7 CYB5D2
CYP3A43 CYP46A1 CYP4F8 DAAM1 DDAH1 DDX50P1 DISP2 DIXDC1 DMTF1 DOC2A DUSP18 ELFN1 ENAH ETNK1 EVI5 EXOSC6 FAM227B FBXL20 FBXO48 FER FEZ2 FGD4 FLJ42102 FMN1 FRRS1L
GABBR2 GALR1 GAPDHS GATAD1 GFOD2 GIPR GOLGA8S GPR137C GPR155 GPR161 GTF2A1L GTF2IRD2 GUSBP3 GVQW1 HAUS6P1 HCAR1 HINFP HNRNPA1P72 HSD11B1L HYKK IFT22 IFT38 IGDCC4 INSYN1 IRX4
JAM2 KAZN KCNG4 KDM5A KIF3A KIRREL3 LAMB4 LCTL LINC02210 LINC02898 LINC03042 LL0XNC01-116E7.1 LLNLF-187D8.1 LNPK LONRF2 LPIN1 LRRC49 LRRC57 LRRTM4 LRTOMT LYPD5 LYRM7 MAP1B MAP3K9 MAS1
MCF2L2 MCMDC2 MDS2 MIGA1 MINDY2 MITF MLANA MORN3 MRE11 MSANTD3-TMEFF1 MTND5P2 MYCBP2 MYO5A NFASC NHSL1 NPFFR1 NPHP3 NUGGC OCA2 ODF2L OGA OR13E1P OR7D2 OSTM1 P2RX5-TAX1BP3
PAIP2B PBOV1 PCBD2 PCBP3 PCDHB1 PCDHGA8 PCNPP5 PCNX4 PGBD4 PGBD5 PGDP1 PGM5P2 PHACTR1 PIAS2 PKD1L2 PMEL POLR3GL PPP1R9A PSTK PTCHD1 RAB21 RAB2B RBFOX3 RBSN RILPL1
RIMS2 ROBO2 RP11-15G8.1 RP11-236F9.2 RP11-270M14.1 RP11-307A17.2 RP11-369G6.2 RP11-397G17.1 RP11-460G11.2 RP11-463H24.1 RP11-562A8.1 RP11-56M3.1 RP11-586D19.1 RP11-629F19.1 RP11-62J1.3 RP11-646I6.3 RP11-793H13.10 RP13-198D9.4 RP4-603I14.3 RPS6KA5 RSF1 RUFY2 SCAPER SCFD1 SENP6
SFT2D2 SGK3 SKA1 SLC24A5 SLC25A16 SLC35E3 SLC45A2 SMG1P4 SPATA6L SPIN3 SPRYD7 SRGAP3 SUGT1 SV2C SVOP TBC1D24 TBC1D7 THOC5 TMEM106B TMEM116 TMEM130 TMEM145 TMEM17 TMEM192 TMEM213
TMEM78 TNRC6B TPTE2P2 TRAV39 TRDMT1 TRMT9B TRPM1 TRPM3 TSNAXIP1 TTLL7 TYR TYRP1 UBE2FP1 UBE2Q2P2 WDR17 XPNPEP3 YWHAQP5 ZBTB25 ZBTB8A ZBTB8B ZC3H8 ZFP14 ZFP30 ZIC5 ZKSCAN1
ZKSCAN3 ZNF211 ZNF234 ZNF286B ZNF30 ZNF347 ZNF37BP ZNF382 ZNF431 ZNF445 ZNF506 ZNF527 ZNF570 ZNF621 ZNF654 ZNF658 ZNF665 ZNF667 ZNF713 ZNF716 ZNF8 ZNF844 ZNF875 ZNF90P3
